Set: RLP7
Species: Saccharomyces cerevisiae
Database: YeastEnrichr library PPI Hubs BioGRID 2018
Set type: interaction partners of the named gene

Genes (336):
SSE1, RIX1, RPS21A, MES1, ALD5, NEW1, PMA1, YEF3, RPS7A, RPL13A, NOP7, RPL16B, ILV2, NSA2, CCT8, PWP1, ALB1, DBP3, RPL11A, RNQ1, NOP58, YOL103W-B, RPL30, RPS22B, RPS12,
RPC82, SBP1, HRK1, NOP56, TOM1, SSC1, PFK1, YPR158C-D, ESF1, GPP1, UBI4, VMA2, RPS30B, CHC1, MAK5, TPI1, RPS2, NOP53, NOG1, UGP1, EBP2, NOC2, ENO2, AFG2, RPL23B,
RRP15, RPL27A, RPS9B, YNL284C-B, LHP1, SPB1, RPL31A, RPL13B, FAP7, YML119W, RPP2B, EFT1, RPS23A, YPL257W-B, ADH1, PAA1, RPS23B, TEF4, AHP1, ORC1, RPL27B, GND1, RPL36A, GUS1, ARB1,
RPS31, RPL8B, RPS17A, ASC1, YJR029W, RPL17B, IDH2, NOP13, RPS10B, RPL22A, XRN1, BRE5, RPS16B, RPL26A, PMA2, PAT1, IPI1, RPS30A, RPL23A, RPL36B, GFA1, MRH1, NOP2, SCP160, FBA1,
RPS14B, PGK1, RPS4B, YNL054W-B, ITS2-2, RVB1, RRB1, HTZ1, TIF34, YPR137C-B, UBP3, MIR1, TIF6, DBP10, TUF1, CBF5, CRM1, NOP4, RPL8A, RPS20, RPL38, TDH1, GCN1, HTA2, RPS11B,
REA1, GAR1, RPL26B, HYP2, ACT1, RPL12B, KRE33, RPS10A, URB1, RPS1A, ERB1, FAS2, RPP2A, RPS9A, URA7, RPS19B, NOP15, RPS17B, YGR038C-B, RPL1A, YTM1, NOP16, LEU1, HTA1, UBP10,
YML039W, MAK16, NHP2, SSZ1, SDA1, PDB1, COP1, NSA1, RPL35B, YDR365W-B, DRS1, NUG1, YHR020W, RPL33B, RPL10, RPT2, RPL25, RPL31B, RPL20A, PGI1, PDC1, RPL40B, CIC1, RPL16A, GRS1,
NOC4, PUF6, TRS31, TEF1, DBP6, RPL15B, RPS4A, RPL7A, RPL4B, MBF1, RPS3, TDH3, SAM1, RPL17A, SSB1, DBP9, HHF1, RPS15, VAM6, RPS16A, RPF2, HSC82, HTB2, RPL12A, RRP1,
ACC1, LSG1, RRP17, STM1, TUB2, FAS1, SSF1, RPF1, NOC3, RPL7B, RPL35A, RPS18B, PFK2, CDC19, URA2, RPS7B, APA1, SRP40, YMR315W, RPN1, RRP14, RPS14A, RPS18A, PAB1, RPT6,
BFR1, RGT1, LOC1, NIP1, RPS27A, EGD2, RPL28, RPS6B, RRP5, RGC1, GPM1, SRO9, RPL6B, RSA4, FPR4, RPP1B, NOP1, HSP82, RPL19B, MRT4, YGR027W-B, RPL9A, SPB4, RLP24, RPL5,
RLP7, MMS22, IPI3, RPS5, PSA1, DBP2, RPS6A, FAA4, SSA2, RPL2A, RPL40A, PWP2, ESF2, TDH2, HAS1, RPL11B, RPS8B, YLR227W-B, FRK1, SNU13, RPS13, MAK11, RPS19A, YDR261C-D, RPS22A,
RPS8A, SSA1, RPL33A, RPP1A, ARX1, VPS13, POR1, TEF2, RPP0, SUP45, EFB1, FPR3, SEC53, RPS1B, RPL14B, NIP7, RPL15A, PRS1, NUM1, RPL1B, BUD20, CCT5, YLR157C-B, NSR1, RPL19A,
BRX1, SAM2, RPL14A, RPS27B, YER138C, EFT2, SSB2, SIP4, DED1, RPL6A, RPL2B, HHF2, RPL4A, BMS1, RPL20B, RPL3, RRS1, YML045W, ULP2, YJR027W, SSF2, SEC31, RPG1, RPL9B, UTP22,
GLC7, SEC27, PRP43, DHH1, GIS2, RRP12, MAK21, RPL32, HTB1, NOG2, PRT1
